Relations of Homo sapiens SERPINI1 in MSigDB transcription factor motif sets, through Pathway Commons

SERPINI1 has its expression controlled by CUX1; ETS2; IL10; IRF1; KAT2B; LEF1; MAZ; PAX2; PAX4; PAX6; SP1; SREBF1; STAT6; TAL1; TCF3; TCF4; TGIF1.